Disease: autosomal dominant hypohidrotic ectodermal dysplasia
Species: Homo sapiens
Database: GenCC gene-disease validity submissions
Identifier: MONDO:0015884

Genes (5):
- LRP6 (LDL receptor related protein 6): supportive (autosomal dominant, Orphanet) PMID:36553593
- TRAF6 (TNF receptor associated factor 6): supportive (autosomal dominant, Orphanet)
- EDARADD (EDAR associated via death domain): supportive (autosomal dominant, Orphanet)
- EDAR (ectodysplasin A receptor): supportive (autosomal dominant, Orphanet)
- KDF1 (keratinocyte differentiation factor 1): supportive (autosomal dominant, Orphanet) PMID:27838789
